Organism: Homo sapiens
Source: Enrichr library Azimuth 2023
Set type: marker genes of a cell type
Resource: https://azimuth.hubmapconsortium.org/

Genes (9):
HBA1, ANK1, CYP17A1, SLC25A37, STAR, SULT2A1, HBG2, DLK1, HBA2

Gene set: Fetal Development-L2-Adrenal-Erythroblasts
